GO term: negative regulation of circadian rhythm
Species: Xenopus tropicalis
Database: Gene Ontology annotations
Description: Any process that stops, prevents, or reduces the frequency, rate or extent of a circadian rhythm behavior.
Identifier: GO:0042754
Synonyms: down regulation of circadian rhythm; down-regulation of circadian rhythm; downregulation of circadian rhythm
Parent terms: is a regulation of circadian rhythm; is a negative regulation of biological process
Regulates: negatively regulates circadian rhythm
Aspect: biological process
Evidence codes: IEA electronic annotation

Genes annotated directly (2):
- cipc (CLOCK-interacting pacemaker): acts upstream of or within, IEA
- LOC100485719 (uncharacterized LOC100485719): acts upstream of or within, IEA
